microtubule bundle formation (GO:0001578)
Homo sapiens, miEAA, GO Annotations indirect mature

microRNAs (596):
hsa-miR-7977, hsa-miR-450a-1-3p, hsa-miR-4726-5p, hsa-miR-6779-5p, hsa-miR-1294, hsa-miR-3672, hsa-miR-505-3p, hsa-miR-5687, hsa-miR-4747-5p, hsa-miR-5010-3p, hsa-miR-4469, hsa-miR-1343-3p, hsa-miR-6752-5p, hsa-miR-216a-3p, hsa-miR-377-3p, hsa-miR-4482-3p, hsa-miR-654-5p, hsa-miR-548o-5p, hsa-miR-6741-5p, hsa-miR-7108-3p, hsa-miR-4433a-3p, hsa-miR-1307-3p, hsa-miR-5189-3p, hsa-miR-211-3p, hsa-miR-2467-3p,
hsa-miR-526b-5p, hsa-miR-4452, hsa-miR-676-5p, hsa-miR-6722-3p, hsa-miR-10b-3p, hsa-miR-548c-5p, hsa-miR-513a-3p, hsa-miR-4786-3p, hsa-miR-323b-3p, hsa-miR-574-5p, hsa-miR-8063, hsa-miR-1207-3p, hsa-miR-25-3p, hsa-miR-328-5p, hsa-miR-7113-5p, hsa-miR-4509, hsa-miR-6836-5p, hsa-miR-4286, hsa-miR-128-3p, hsa-miR-3145-5p, hsa-miR-6840-3p, hsa-miR-100-5p, hsa-miR-7851-3p, hsa-miR-4772-5p, hsa-miR-6511a-3p,
hsa-miR-3175, hsa-miR-891a-3p, hsa-miR-4676-3p, hsa-miR-3940-3p, hsa-miR-6794-5p, hsa-miR-6892-5p, hsa-miR-6721-5p, hsa-miR-6742-3p, hsa-miR-6769a-5p, hsa-miR-4731-5p, hsa-miR-656-3p, hsa-miR-205-5p, hsa-miR-5787, hsa-miR-4693-5p, hsa-miR-6797-5p, hsa-miR-6835-5p, hsa-miR-4279, hsa-miR-3675-3p, hsa-miR-4657, hsa-miR-6893-5p, hsa-miR-204-5p, hsa-miR-6499-3p, hsa-miR-3689b-5p, hsa-miR-24-3p, hsa-miR-3620-5p,
hsa-miR-185-3p, hsa-miR-4761-5p, hsa-miR-6780a-5p, hsa-miR-7106-5p, hsa-miR-4756-5p, hsa-miR-4635, hsa-miR-6867-5p, hsa-miR-454-3p, hsa-miR-5089-5p, hsa-miR-155-5p, hsa-miR-6127, hsa-miR-6842-5p, hsa-miR-1277-5p, hsa-miR-5047, hsa-miR-6828-5p, hsa-miR-153-5p, hsa-miR-33a-3p, hsa-miR-218-5p, hsa-miR-4688, hsa-miR-6132, hsa-miR-4654, hsa-miR-518e-3p, hsa-miR-2467-5p, hsa-miR-1250-3p, hsa-miR-3929,
hsa-miR-3119, hsa-miR-4316, hsa-miR-6741-3p, hsa-miR-4762-5p, hsa-miR-548y, hsa-miR-6838-3p, hsa-miR-1296-3p, hsa-miR-657, hsa-miR-541-3p, hsa-miR-548h-3p, hsa-miR-3689f, hsa-miR-9-5p, hsa-miR-486-3p, hsa-miR-6511a-5p, hsa-miR-3688-5p, hsa-miR-183-5p, hsa-miR-3960, hsa-miR-3689a-3p, hsa-miR-20b-5p, hsa-miR-3913-3p, hsa-miR-6876-5p, hsa-miR-548z, hsa-miR-1233-5p, hsa-miR-519d-3p, hsa-miR-5194,
hsa-miR-5003-5p, hsa-miR-1224-3p, hsa-miR-3937, hsa-miR-4683, hsa-miR-3192-5p, hsa-miR-6749-3p, hsa-miR-567, hsa-miR-660-3p, hsa-miR-4293, hsa-miR-548ae-3p, hsa-miR-6777-5p, hsa-miR-6746-5p, hsa-miR-485-5p, hsa-miR-6133, hsa-miR-6802-5p, hsa-miR-4667-3p, hsa-miR-6864-3p, hsa-miR-548ab, hsa-miR-548as-5p, hsa-miR-92a-2-5p, hsa-miR-92a-3p, hsa-miR-4723-5p, hsa-miR-5588-3p, hsa-miR-2117, hsa-miR-6130,
hsa-miR-1205, hsa-miR-6753-5p, hsa-miR-215-5p, hsa-miR-4429, hsa-miR-1910-3p, hsa-miR-7110-5p, hsa-miR-2053, hsa-miR-320a-3p, hsa-miR-873-3p, hsa-miR-34c-3p, hsa-miR-181a-5p, hsa-miR-4290, hsa-miR-3184-5p, hsa-miR-1255b-5p, hsa-miR-6862-3p, hsa-miR-627-3p, hsa-miR-3122, hsa-miR-548ay-5p, hsa-miR-4741, hsa-miR-410-3p, hsa-miR-7109-5p, hsa-miR-3140-3p, hsa-miR-3689c, hsa-miR-548au-5p, hsa-miR-5006-3p,
hsa-miR-6795-5p, hsa-miR-3612, hsa-miR-495-5p, hsa-miR-301a-3p, hsa-miR-6744-5p, hsa-miR-6773-3p, hsa-miR-522-3p, hsa-miR-6873-5p, hsa-miR-4679, hsa-miR-675-5p, hsa-miR-30c-5p, hsa-miR-92b-3p, hsa-miR-3162-3p, hsa-miR-3910, hsa-miR-8068, hsa-miR-548ah-3p, hsa-miR-6811-3p, hsa-miR-548am-3p, hsa-miR-6800-5p, hsa-miR-5589-5p, hsa-miR-6079, hsa-miR-548h-5p, hsa-miR-1285-5p, hsa-miR-4671-3p, hsa-miR-6077,
hsa-miR-4441, hsa-miR-214-5p, hsa-miR-3613-3p, hsa-miR-4537, hsa-let-7b-5p, hsa-miR-4473, hsa-miR-6785-5p, hsa-miR-504-5p, hsa-miR-548d-5p, hsa-miR-376a-2-5p, hsa-miR-5582-3p, hsa-miR-1208, hsa-miR-5186, hsa-miR-548w, hsa-miR-340-5p, hsa-miR-106b-5p, hsa-miR-4270, hsa-miR-6760-3p, hsa-miR-7160-5p, hsa-miR-19b-3p, hsa-miR-4474-3p, hsa-miR-361-5p, hsa-miR-1911-3p, hsa-miR-4711-3p, hsa-miR-26a-5p,
hsa-miR-21-3p, hsa-miR-4766-3p, hsa-miR-939-3p, hsa-miR-4689, hsa-miR-339-5p, hsa-miR-3614-5p, hsa-miR-1321, hsa-miR-3616-3p, hsa-miR-3689b-3p, hsa-miR-6509-5p, hsa-miR-5690, hsa-miR-6507-3p, hsa-miR-190a-3p, hsa-miR-4477a, hsa-miR-1247-3p, hsa-miR-124-3p, hsa-miR-20a-5p, hsa-miR-8485, hsa-miR-335-3p, hsa-miR-130a-3p, hsa-miR-653-5p, hsa-miR-548aq-5p, hsa-miR-4295, hsa-miR-5193, hsa-miR-6803-5p,
hsa-miR-186-3p, hsa-miR-6780b-3p, hsa-miR-4656, hsa-miR-335-5p, hsa-miR-4476, hsa-miR-3664-3p, hsa-miR-6778-5p, hsa-miR-548a-5p, hsa-miR-548b-5p, hsa-miR-616-5p, hsa-miR-624-3p, hsa-miR-4498, hsa-miR-6516-5p, hsa-miR-1273h-5p, hsa-miR-93-5p, hsa-miR-6734-5p, hsa-miR-4485-3p, hsa-miR-103a-3p, hsa-miR-1260b, hsa-miR-4466, hsa-miR-6808-5p, hsa-miR-188-3p, hsa-miR-8081, hsa-miR-378a-5p, hsa-miR-4695-5p,
hsa-miR-6849-3p, hsa-miR-874-5p, hsa-miR-665, hsa-miR-6816-3p, hsa-miR-1296-5p, hsa-miR-4329, hsa-miR-4524b-3p, hsa-miR-26b-5p, hsa-miR-5011-5p, hsa-miR-331-3p, hsa-miR-7150, hsa-miR-1252-5p, hsa-miR-548i, hsa-miR-4777-3p, hsa-miR-4492, hsa-miR-28-5p, hsa-miR-940, hsa-miR-6809-5p, hsa-miR-937-5p, hsa-miR-1260a, hsa-miR-6738-5p, hsa-miR-296-5p, hsa-miR-3666, hsa-miR-132-3p, hsa-miR-224-5p,
hsa-miR-6807-5p, hsa-miR-1306-5p, hsa-miR-4638-5p, hsa-miR-30e-5p, hsa-miR-299-3p, hsa-miR-144-3p, hsa-miR-378g, hsa-miR-548aq-3p, hsa-miR-3166, hsa-miR-4267, hsa-miR-6791-5p, hsa-miR-219b-3p, hsa-miR-30c-2-3p, hsa-miR-17-5p, hsa-miR-4722-5p, hsa-miR-4292, hsa-miR-637, hsa-miR-548j-5p, hsa-miR-4510, hsa-miR-6848-5p, hsa-miR-4784, hsa-miR-6885-5p, hsa-miR-3689e, hsa-miR-650, hsa-miR-4273,
hsa-miR-7156-5p, hsa-miR-452-5p, hsa-miR-1470, hsa-miR-548ar-5p, hsa-miR-4675, hsa-miR-623, hsa-miR-1909-3p, hsa-miR-6873-3p, hsa-miR-887-5p, hsa-miR-4698, hsa-miR-3120-3p, hsa-miR-6846-5p, hsa-miR-4517, hsa-miR-6513-5p, hsa-miR-26b-3p, hsa-miR-6829-5p, hsa-miR-548as-3p, hsa-miR-22-3p, hsa-miR-6508-3p, hsa-miR-3163, hsa-miR-4662a-3p, hsa-miR-5003-3p, hsa-miR-766-3p, hsa-miR-224-3p, hsa-miR-3662,
hsa-miR-6856-5p, hsa-miR-1301-3p, hsa-miR-670-3p, hsa-miR-490-3p, hsa-miR-367-3p, hsa-miR-6871-3p, hsa-miR-4768-3p, hsa-miR-6809-3p, hsa-miR-6788-5p, hsa-miR-1-3p, hsa-miR-6832-3p, hsa-miR-1229-3p, hsa-miR-4481, hsa-miR-548n, hsa-miR-4768-5p, hsa-miR-363-3p, hsa-miR-3619-3p, hsa-miR-511-3p, hsa-miR-4660, hsa-miR-513c-3p, hsa-miR-1304-3p, hsa-miR-5589-3p, hsa-miR-877-5p, hsa-miR-3156-3p, hsa-miR-548c-3p,
hsa-miR-548d-3p, hsa-miR-6743-5p, hsa-miR-6751-5p, hsa-miR-548ae-5p, hsa-miR-4252, hsa-miR-7151-3p, hsa-miR-3686, hsa-miR-4668-3p, hsa-miR-8072, hsa-miR-548bb-3p, hsa-miR-548ac, hsa-miR-532-5p, hsa-miR-210-3p, hsa-miR-4687-5p, hsa-miR-548an, hsa-miR-373-5p, hsa-miR-3620-3p, hsa-miR-6781-5p, hsa-miR-4488, hsa-miR-193b-3p, hsa-miR-3133, hsa-miR-6500-3p, hsa-miR-5698, hsa-miR-4786-5p, hsa-miR-7-5p,
hsa-miR-559, hsa-miR-8065, hsa-miR-513c-5p, hsa-miR-5581-3p, hsa-miR-7974, hsa-miR-1207-5p, hsa-miR-6767-5p, hsa-miR-1238-5p, hsa-miR-372-5p, hsa-miR-6734-3p, hsa-miR-3160-5p, hsa-miR-324-3p, hsa-miR-505-5p, hsa-miR-578, hsa-miR-8084, hsa-miR-3682-5p, hsa-miR-1237-5p, hsa-miR-4690-3p, hsa-miR-99a-5p, hsa-miR-4677-3p, hsa-miR-4684-5p, hsa-miR-4447, hsa-miR-4772-3p, hsa-miR-3667-3p, hsa-miR-936,
hsa-miR-744-5p, hsa-miR-4640-5p, hsa-miR-377-5p, hsa-miR-760, hsa-miR-4758-5p, hsa-miR-6086, hsa-miR-6754-5p, hsa-miR-4697-5p, hsa-miR-4320, hsa-miR-6827-5p, hsa-miR-6889-5p, hsa-miR-7112-3p, hsa-miR-942-3p, hsa-miR-371b-5p, hsa-miR-92a-1-5p, hsa-miR-2276-3p, hsa-miR-30b-3p, hsa-miR-4719, hsa-miR-6878-5p, hsa-miR-140-3p, hsa-miR-7111-5p, hsa-miR-6769b-5p, hsa-miR-382-5p, hsa-miR-455-3p, hsa-miR-3685,
hsa-miR-4767, hsa-miR-21-5p, hsa-miR-508-5p, hsa-miR-4472, hsa-miR-6834-3p, hsa-miR-4728-5p, hsa-miR-223-5p, hsa-miR-891b, hsa-miR-16-5p, hsa-miR-371a-5p, hsa-miR-151a-5p, hsa-miR-4257, hsa-miR-4763-3p, hsa-miR-6771-5p, hsa-miR-4781-3p, hsa-miR-4774-5p, hsa-miR-30c-1-3p, hsa-miR-548j-3p, hsa-miR-924, hsa-miR-4755-5p, hsa-miR-1266-3p, hsa-miR-7112-5p, hsa-miR-130b-3p, hsa-miR-6783-3p, hsa-miR-4491,
hsa-miR-449a, hsa-miR-107, hsa-miR-4680-5p, hsa-miR-6852-5p, hsa-miR-8070, hsa-miR-762, hsa-miR-1249-5p, hsa-miR-6760-5p, hsa-miR-580-5p, hsa-miR-149-5p, hsa-miR-548x-3p, hsa-miR-4736, hsa-miR-593-5p, hsa-miR-4649-3p, hsa-miR-6887-5p, hsa-miR-301b-3p, hsa-miR-4739, hsa-miR-1255a, hsa-miR-4446-5p, hsa-miR-2113, hsa-miR-296-3p, hsa-miR-6748-5p, hsa-miR-5685, hsa-miR-383-3p, hsa-miR-452-3p,
hsa-miR-548ap-5p, hsa-miR-4475, hsa-miR-4648, hsa-miR-6858-5p, hsa-miR-383-5p, hsa-miR-4478, hsa-miR-3186-3p, hsa-miR-5001-5p, hsa-miR-543, hsa-miR-548ak, hsa-miR-4456, hsa-let-7e-5p, hsa-miR-138-2-3p, hsa-miR-3681-3p, hsa-miR-548aj-3p, hsa-miR-3665, hsa-miR-302f, hsa-miR-4793-3p, hsa-miR-211-5p, hsa-miR-200b-5p, hsa-miR-298, hsa-miR-6511b-3p, hsa-miR-3689a-5p, hsa-miR-6870-5p, hsa-miR-3606-3p,
hsa-miR-5571-5p, hsa-miR-4633-5p, hsa-miR-548p, hsa-miR-125a-3p, hsa-miR-6890-3p, hsa-miR-4524a-3p, hsa-miR-4716-3p, hsa-miR-4708-3p, hsa-miR-4505, hsa-miR-4467, hsa-miR-4779, hsa-miR-3913-5p, hsa-miR-758-3p, hsa-miR-151b, hsa-miR-3065-3p, hsa-miR-4681, hsa-miR-5196-5p, hsa-miR-548bb-5p, hsa-miR-192-5p, hsa-miR-8077, hsa-miR-222-3p, hsa-miR-874-3p, hsa-miR-122b-3p, hsa-miR-32-5p, hsa-miR-6514-3p,
hsa-miR-1252-3p, hsa-miR-1587, hsa-miR-6758-3p, hsa-miR-6756-5p, hsa-miR-101-3p, hsa-miR-6884-5p, hsa-miR-149-3p, hsa-miR-1914-3p, hsa-miR-3150b-3p, hsa-miR-9500, hsa-miR-4284, hsa-miR-337-5p, hsa-miR-1322, hsa-miR-6883-5p, hsa-miR-6870-3p, hsa-miR-3691-3p, hsa-miR-6799-5p, hsa-miR-1283, hsa-miR-409-3p, hsa-miR-4755-3p, hsa-miR-23a-3p, hsa-miR-1972, hsa-miR-4769-5p, hsa-miR-215-3p, hsa-miR-548am-5p,
hsa-miR-548ad-5p, hsa-miR-423-5p, hsa-miR-150-5p, hsa-miR-6758-5p, hsa-miR-4745-5p, hsa-miR-19a-3p, hsa-miR-509-3-5p, hsa-miR-1827, hsa-miR-200a-5p, hsa-miR-34a-5p, hsa-miR-3925-3p, hsa-miR-6129, hsa-miR-32-3p, hsa-miR-892c-3p, hsa-miR-3944-5p, hsa-miR-483-5p, hsa-miR-514b-5p, hsa-miR-6784-3p, hsa-miR-627-5p, hsa-miR-552-5p, hsa-miR-6833-3p
